acetylation
Homo sapiens, Harmonizome dataset Phosphosite Textmining Biological Term Annotations

Set type: biological term
Association: protein-biological term associations by occurrence of biological term in abstracts of publications describing phosphosite on protein
Measurement: association by text-mining

Genes (156):
H2AX, CREM, MAP2, ANP32A, H2BC1, H2BC15, PRKCD, ESR1, CAMK2B, HDAC5, HSPB1, HMGA1, CAMK2G, PPP1R2, SP1, VCP, MYC, PIP4K2B, PPARG, NFKBIA, RUNX2, THRAP3, H3C2, NR1I2, H3-3A,
HMGN1, BANP, H2AC13, NEK3, H1-2, KPNA2, JUN, EP300, MEF2D, HNF4A, PDGFRB, AKT1, CREB1, RPS6KB1, RNF2, YY1, CBX3, FLI1, TDG, KRT8, H3C1, FOXA2, PDHA1, RB1, SCG2,
MECP2, GYS1, SIRT1, IFNAR2, ACACA, ATF1, KAT2A, CHUK, PYGL, ZNF420, SIAH2, TERF2, GSK3B, SATB1, MYB, KLF5, CRYBA2, PPM1G, HDAC2, FOXO4, E2F1, SMC1A, ESPL1, MAPKAPK5, SIRT2,
ARHGEF2, PPARGC1A, ABL1, GATA4, HDAC4, NFKB1, SPI1, PPP2CA, NBN, PRKAA1, IKBKB, IRS1, MBP, STAT5A, SRC, PRKCZ, H3-3B, MRPL10, NPM1, CRYAA, SYN1, SMC3, TTC5, CDC6, CHEK2,
CHEK1, NRL, TNNI3, FOXO3, MTOR, RPS6KA5, HDAC1, TRIM28, FOXO1, BRIP1, JAK1, USF1, RPS6KA1, H2BC27P, CAMK2D, KAT5, POLR2A, SIK2, CEBPB, SMAD2, GCM1, STAT3, HDAC6, STAT1, HMGB1,
ATM, SUDS3, TPM1, MAP2K1, FOXL2, HTT, MEF2A, DYNLL1, SNCA, PRKD1, HDAC8, TP53, CREBBP, SYN2, CTNNB1, NOS3, RPS6KA3, NR5A1, BUB1B, NRIP1, SMARCD3, TAF7, MAPK3, H3C14, LCP2,
H2BC3, CAV1, MAPK1, STAT4, RELA, KAT6A
